# ZBTB25 (zinc finger and BTB domain containing 25)

Organism: Homo sapiens
Source: ChEA3 tissue library, heart
Content: genes co-expressed with the factor in samples of this tissue

Co-expressed genes (300):
ZNF546 PHC3 MTO1 ZNF26 AGO3 N4BP2L2 ZNF527 LRRC57 ZNF780B TCEANC2 INO80D KLRD1 MPV17L ZNF283 CDKL5 ZNF562 TNRC6B ZNF793 HERC1 RORA ASH1L USP8 SMARCA2 ZNF483 ASB3
ZSCAN30 TMEM212 NPFFR1 MYO9A ZNF680 SIDT1 GK5 ZNF431 HELB UBN2 PXMP4 HYCC2 C6orf163 SPG11 STK3 NCOA2 ZNF333 ZBTB20 KIR3DX1 GIGYF2 SLC25A16 CH17-472G23.4 LNPEP SAG MKLN1
SENP7 NFIA MDM4 TMEM192 FGD4 KAT6B GLIPR1L2 ZNF91 ARL17B ABCC9 CNKSR3 POLK KIF1B TRPM7 LONP2 XIAP PDE6A KRIT1 HNRNPA1P54 SLC12A6 ZNF44 SMG1P1 USF3 DMD CEP350
KLF8 ZNF548 ZNF595 CYB5R5 CA5A SETDB2 NHLRC2 LPP SMG1P3 NR3C2 ZNF788P ZDHHC15 ZNF17 TRMT10B DLEU1 RAPGEF2 ZNF585B PDE12 ZNF791 FAM221A ZNF141 APPL1 CCDC122 ZNF445 OR7D2
RP11-169L17.3 KMT2E FNIP1 ZBTB44 DPY19L2P2 SZT2 ZNF37BP SAR1B RBMS3 TRMT9B HOOK3 WDFY3 AFF1 RASAL2 APOL4 MRPL42 TMEM213 CEP43 VWA8 GPALPP1 GARNL3 ZNF493 BDP1 DGKE TTC21B
BRD10 RALGAPA2 FRY ZNF674 CRYZL1 MINDY2 ASXL2 SCAND2P ZC3H12C ZNF615 REV3L MAP3K2 SLC16A10 LY9 AFG1L C15orf40 C8orf44 SLC60A2 PDCD6IPP2 TCP11L2 VPS8 MPDZ MYCBP2 ICA1L PPARGC1B
RNF180 RICTOR ATAD2B NCMAP CPEB3 SFMBT2 STK33 MORC3 CEP85L UVSSA AKAP9 ZNF619 SATB1 RP11-536C10.3 MCPH1 MTRFR LCLAT1 AL023806.1 QTMAN SMG1P5 MTPAP CRX SPATA6L C3orf70 PLD1
CLK4 FAM135A OTULIN TRIM52 ZBTB8B RREB1 MRPS17P1 NKTR PCNX1 NAPG GDAP2 HTN3 OPHN1 FILIP1 KIF6 UBR3 CEP112 CTCFL HECTD1 AKR1B15 ATP8A1 DYRK1A ITK ARMC2 C8orf34
ZNF426 MBD5 RSPH3 CRPPA NPIPB4 PURA FBXW7 MTR ARFGEF1 RALGAPA1 SMG1 HINFP KMT2C GPR155 ZNF208 RP11-9J18.1 RNF125 ZNF772 MTMR9 NMNAT1 ZYG11B SLC37A2 RP11-47I22.4 TNRC6A EML1
ZNF587 RBM28 ELF2 PCDHGB8P SFMBT1 LINC02210 TFDP2 SLC52A1 NLRC3 RP11-274B21.1 KRABD5 CCDC30 ZNF549 MLH3 GPR82 SNX13 DNHD1 CREG2 CCDC186 ZFYVE16 ZNF554 CNOT6L SHISA9 BIRC6 SPATA6
MRTFB ZC3H11D DENND4C OPRD1 GPATCH2L EPC1 SCAF8 NR2C2 C4BPB CENPC ICE2 SSTR2 PCDHB11 ABCA5 TMEM33 ZNF776 PPP5D1P TBC1D8B HECW2 PPP1R9A ZNF37A ZKSCAN3 KCNG4 ZNF41 CLN5
ERCC6L2 KYNU YWHAQP5 AC073333.1 PCDHA4 IL12RB1 EMSY SMAD2 TMEM106B ZNF774 CYP4F8 ZNF470 MAP3K4 PPARA LATS1 ZNF430 RBSN ZNF429 TUT4 FCRL2 MLANA POU5F2 PEAK1 CDKAL1 HYKK
